# transmembrane receptor protein tyrosine kinase signaling pathway

Organism: Homo sapiens
Source: Harmonizome dataset GO Biological Process Annotations 2023
Set type: biological process
Association: gene-biological process associations from curated gene annotations
Measurement: association by literature curation

A series of molecular signals initiated by the binding of an extracellular ligand to a receptor on the surface of the target cell where the receptor possesses tyrosine kinase activity, and ending with regulation of a downstream cellular process, e.g. transcription. (Gene Ontology, GO_0007169)

Genes (285):
ABI1, ADRB2, AHI1, AKT1, AKT2, ALK, ALKAL1, ALKAL2, ANGPT1, ANGPT2, ANGPTL1, ANKS1A, ANKS1B, AP3S1, APEX1, APPL1, ARHGEF28, ARHGEF7, ART4, AXL, BAIAP2, BCAR1, BCAR3, BDKRB2, BDNF,
BLK, BLNK, CASP3, CASS4, CAV2, CD3E, CD4, CD7, CD8A, CD8B, CDK5R1, CEP57, CHN1, CHRNA3, CHURC1, CLNK, CNKSR1, COL4A2, COL4A6, CRK, CSF1, CSF1R, CSH1, CSH2, CSHL1,
DDIT4, DDR1, DDR2, DOK2, DOK3, DOK4, DOK5, DOK6, EFNA1, EFNA2, EFNA3, EFNA4, EFNA5, EFNB1, EFNB2, EFNB3, EFS, EGFR, EIF2AK3, EPHA1, EPHA10, EPHA2, EPHA3, EPHA4, EPHA5,
EPHA6, EPHA7, EPHA8, EPHB1, EPHB2, EPHB3, EPHB4, EPHB6, ERBB2, ERBB3, ERBB4, FBXW7-AS1, FER, FGF1, FGF16, FGF17, FGF18, FGF19, FGF2, FGF20, FGF21, FGF22, FGF23, FGF3, FGF4,
FGF5, FGF6, FGF7, FGF8, FGF9, FGFR1, FGFR2, FGFR3, FGFR4, FGR, FIBP, FLRT1, FLRT2, FLRT3, FLT1, FLT3, FLT4, FOXC1, FOXC2, FOXO1, FOXO4, FRK, FRS2, FRS3, FYN,
GAB1, GALNT3, GDF15, GFRA2, GFRAL, GH1, GH2, GHR, GIGYF1, GIGYF2, GPLD1, GRB10, GRB14, GRB2, GRB7, GSK3A, GSK3B, HCK, HGF, IDE, IGF1, IGF1R, IGF2, IL31RA, INS,
INSR, INSRR, IRS1, IRS2, IRS4, JAK2, KALRN, KDR, KIF16B, KIT, KL, LCK, LCP2, LTK, LYN, MAPK1, MAPK14, MAPKAPK2, MAPKAPK3, MERTK, MET, MMP2, MMP9, MPZL1, MST1R,
MTCL2, MTSS1, MUC20, MUSK, MVP, NAMPT, NEDD9, NELL1, NFATC4, NGEF, NGF, NR4A3, NRG1, NTF3, NTF4, NTRK1, NTRK2, NTRK3, NUS1P3, PAK1, PAK2, PAK3, PDGFA, PDGFB, PDGFC,
PDGFD, PDGFRA, PDGFRB, PDK2, PDK4, PGF, PHIP, PIK3C2A, PIK3CA, PIK3CB, PIK3R1, PIK3R2, PIK3R3, PILRB, PLAT, PLCB1, POLR1G, PRKD1, PRKD2, PRLR, PTK2, PTK2B, PTK6, PTPN11, PTPN2,
PTPRG, PTPRJ, PTPRT, PXN, RAB14, RAC1, RAPGEF1, RAPGEF2, RARRES2, RASA1, RASGRP4, RET, RGS14, RHOQ, ROR1, ROR2, ROS1, RYK, SAMD10, SAMD12, SETX, SH2B2, SH2D6, SHC1, SHC2,
SHC3, SHC4, SHCBP1, SHOC2, SIPA1L1, SLC39A14, SOCS2, SORBS1, SORT1, SRC, SRMS, STAT3, STMN1, STXBP4, SULF1, SULF2, SYK, TEK, TIAM1, TIE1, TRIM71, TSC2, TYRO3, UBASH3B, UXT,
VAV1, VAV2, VEGFA, VEGFB, VEGFC, VEGFD, YES1, ZAP70, ZFYVE27, ZNF106

Link: http://amigo.geneontology.org/amigo/term/GO_0007169
